microRNA set: CEP104
Species: Homo sapiens
Database: miEAA, miRTarBase mature

microRNAs (111):
hsa-miR-6791-3p, hsa-miR-4757-5p, hsa-miR-302e, hsa-miR-93-5p, hsa-miR-6788-5p, hsa-miR-23b-3p, hsa-miR-6883-5p, hsa-miR-106b-5p, hsa-miR-1247-3p, hsa-miR-340-3p, hsa-miR-302c-3p, hsa-miR-4707-3p, hsa-miR-3122, hsa-miR-3135a, hsa-miR-541-3p, hsa-miR-1273h-5p, hsa-miR-3913-5p, hsa-miR-6849-3p, hsa-miR-219b-3p, hsa-miR-451b, hsa-miR-619-5p, hsa-miR-373-3p, hsa-miR-520d-3p, hsa-miR-106a-5p, hsa-miR-520c-3p,
hsa-miR-654-5p, hsa-miR-4761-5p, hsa-miR-3689b-3p, hsa-miR-6512-3p, hsa-miR-3689c, hsa-miR-6769b-3p, hsa-miR-149-3p, hsa-miR-6506-5p, hsa-miR-5089-5p, hsa-miR-6878-3p, hsa-miR-3689a-3p, hsa-miR-511-3p, hsa-miR-766-3p, hsa-miR-6867-5p, hsa-miR-3910, hsa-miR-302f, hsa-miR-5193, hsa-miR-605-3p, hsa-miR-30c-2-3p, hsa-miR-7111-3p, hsa-miR-5589-5p, hsa-miR-4252, hsa-miR-6827-3p, hsa-miR-1277-5p, hsa-miR-4723-3p,
hsa-miR-1292-3p, hsa-miR-17-5p, hsa-miR-4793-3p, hsa-miR-7977, hsa-miR-6720-5p, hsa-miR-30c-1-3p, hsa-miR-1301-3p, hsa-miR-6785-5p, hsa-miR-20a-5p, hsa-miR-7107-5p, hsa-miR-20b-5p, hsa-miR-302d-3p, hsa-miR-526b-3p, hsa-miR-548n, hsa-miR-5011-5p, hsa-miR-4696, hsa-miR-7110-3p, hsa-miR-302b-3p, hsa-miR-1234-3p, hsa-miR-196a-3p, hsa-miR-520h, hsa-miR-6744-3p, hsa-miR-6845-3p, hsa-miR-30b-3p, hsa-miR-4728-5p,
hsa-miR-512-3p, hsa-miR-190a-3p, hsa-miR-302a-3p, hsa-miR-6779-5p, hsa-miR-6778-3p, hsa-miR-6721-5p, hsa-miR-519d-3p, hsa-miR-3922-3p, hsa-miR-7703, hsa-miR-372-3p, hsa-miR-520a-3p, hsa-miR-340-5p, hsa-miR-6504-3p, hsa-miR-6829-3p, hsa-miR-4731-5p, hsa-miR-6513-5p, hsa-miR-150-5p, hsa-miR-7106-5p, hsa-miR-450a-1-3p, hsa-miR-302a-5p, hsa-miR-887-5p, hsa-miR-520b-3p, hsa-miR-520g-3p, hsa-miR-186-3p, hsa-miR-3176,
hsa-miR-520e-3p, hsa-miR-223-5p, hsa-miR-548t-5p, hsa-miR-508-5p, hsa-miR-3183, hsa-miR-6501-3p, hsa-miR-6799-5p, hsa-miR-548az-5p, hsa-miR-4432, hsa-miR-6780a-5p, hsa-miR-383-3p
